# RUBCN

Organism: Homo sapiens
Source: miEAA, miRTarBase mature

microRNAs (24):
hsa-miR-1303, hsa-miR-15a-5p, hsa-miR-15b-5p, hsa-miR-16-5p, hsa-miR-195-5p, hsa-miR-214-3p, hsa-miR-3619-5p, hsa-miR-380-5p, hsa-miR-424-5p, hsa-miR-4291, hsa-miR-4722-5p, hsa-miR-4768-3p, hsa-miR-497-5p, hsa-miR-539-5p, hsa-miR-543, hsa-miR-563, hsa-miR-580-3p, hsa-miR-6134, hsa-miR-6165, hsa-miR-6768-3p, hsa-miR-6838-5p, hsa-miR-761, hsa-miR-876-3p, hsa-miR-922
